# axonal transport

Organism: Sus scrofa
Source: Gene Ontology annotations
Aspect: biological process
Evidence codes: IEA electronic annotation

The directed movement of organelles or molecules along microtubules in axons.

Genes annotated directly (1):
- ATG5 (autophagy related 5): involved in, IEA

Further genes annotated to more specific terms (38):
AP3S2, LOC100520992, SOD1, AP3B1, HDAC6, ARL8A, DLG2, KIF1C, MGARP, PAFAH1B1, SNAPIN, HSBP1, BLOC1S4, HAP1, ARL8B, BLOC1S5, RAB21, ACTR10, SPAST, BLOC1S2, TMEM108, NETO1, MAP1A, DTNBP1, SYBU,
KIF3A, HIF1A, TRIM46, AP3D1, KIFC2, KIF5B, NEFL, BLOC1S1, HSPB1, KIF5C, ARMCX2, BLOC1S3, ARMCX3

Identifier: GO:0098930
Synonyms: axon cargo transport; axoplasmic transport
Parent terms: is a axo-dendritic transport
Child terms with annotated genes: anterograde axonal transport (27); retrograde axonal transport (8); axonal transport of mitochondrion (13)
